GO term: regulation of protein-containing complex disassembly
Species: Homo sapiens
Database: Gene Ontology annotations
Description: Any process that modulates the frequency, rate or extent of protein complex disassembly, the disaggregation of a protein complex into its constituent components.
Identifier: GO:0043244
Parent terms: is a regulation of cellular component organization
Regulates: regulates protein-containing complex disassembly
Child terms with annotated genes: regulation of translational termination (6); regulation of termination of DNA-templated transcription (7); negative regulation of protein-containing complex disassembly (66); positive regulation of protein-containing complex disassembly (36); regulation of COPII vesicle uncoating (1); regulation of autophagosome maturation (17); regulation of protein depolymerization (80)
Aspect: biological process
Evidence codes: IEA electronic annotation; ISS sequence or structural similarity

Genes annotated directly (1):
- IRAK3 (interleukin 1 receptor associated kinase 3): involved in, ISS; IEA

Further genes annotated to more specific terms (115):
- ACTN2 (actinin alpha 2)
- ADD1 (adducin 1)
- ADD2 (adducin 2)
- ADD3 (adducin 3)
- ADRB2 (adrenoceptor beta 2)
- APC (APC regulator of Wnt signaling pathway)
- APC2 (APC regulator of Wnt signaling pathway 2)
- ARHGEF2 (Rho/Rac guanine nucleotide exchange factor 2)
- ASB2 (ankyrin repeat and SOCS box containing 2)
- ASPH (aspartate beta-hydroxylase)
- ATG12 (autophagy related 12)
- ATG5 (autophagy related 5)
- ATXN7 (ataxin 7)
- AURKB (aurora kinase B)
- AVIL (advillin)
- BMERB1 (bMERB domain containing 1)
- BNIP3 (BCL2 interacting protein 3)
- CALCOCO2 (calcium binding and coiled-coil domain 2)
- CAMSAP2 (calmodulin regulated spectrin associated protein family member 2)
- CAPG (capping actin protein, gelsolin like)
- CAPZA1 (capping actin protein of muscle Z-line subunit alpha 1)
- CAPZA2 (capping actin protein of muscle Z-line subunit alpha 2)
- CAPZA3 (capping actin protein of muscle Z-line subunit alpha 3)
- CAPZB (capping actin protein of muscle Z-line subunit beta)
- CARMIL1 (capping protein regulator and myosin 1 linker 1)
- CARMIL2 (capping protein regulator and myosin 1 linker 2)
- CFL1 (cofilin 1)
- CFL2 (cofilin 2)
- CIB1 (calcium and integrin binding 1)
- CKAP2 (cytoskeleton associated protein 2)
- CLASP1 (cytoplasmic linker associated protein 1)
- CLASP2 (cytoplasmic linker associated protein 2)
- CLEC16A (C-type lectin domain containing 16A)
- CLN3 (CLN3 lysosomal/endosomal transmembrane protein, battenin)
- CRACD (capping protein inhibiting regulator of actin dynamics)
- EPS8 (EGFR pathway substrate 8, signaling adaptor)
- ETF1 (eukaryotic translation termination factor 1)
- F2RL1 (F2R like trypsin receptor 1)
- FGF13 (fibroblast growth factor 13)
- FLII (FLII actin remodeling protein)
- FYCO1 (FYVE and coiled-coil domain autophagy adaptor 1)
- GAS2L1 (growth arrest specific 2 like 1)
- GAS2L2 (growth arrest specific 2 like 2)
- GSN (gelsolin)
- GSPT1 (G1 to S phase transition 1)
- HDAC6 (histone deacetylase 6)
- HDGFL3 (HDGF like 3)
- IGF1R (insulin like growth factor 1 receptor)
- INSR (insulin receptor)
- IRGM (immunity related GTPase M)
- JMJD4 (jumonji domain containing 4)
- KATNB1 (katanin regulatory subunit B1)
- KIF21A (kinesin family member 21A)
- LIMA1 (LIM domain and actin binding 1)
- LMOD1 (leiomodin 1)
- LMOD2 (leiomodin 2)
- LMOD3 (leiomodin 3)
- MAP1A (microtubule associated protein 1A)
- MAP1B (microtubule associated protein 1B)
- MAP1S (microtubule associated protein 1S)
- MID1IP1 (MID1 interacting protein 1)
- MTPN (myotrophin)
- NAV3 (neuron navigator 3)
- NES (nestin)
- OGFOD1 (2-oxoglutarate and iron dependent oxygenase domain containing 1)
- PDXP (pyridoxal phosphatase)
- PHF23 (PHD finger protein 23)
- PIK3CA (phosphatidylinositol-4,5-bisphosphate 3-kinase catalytic subunit alpha)
- PLEK (pleckstrin)
- PLEKHH2 (pleckstrin homology, MyTH4 and FERM domain containing H2)
- PPP1CA (protein phosphatase 1 catalytic subunit alpha)
- PPP1R10 (protein phosphatase 1 regulatory subunit 10)
- PRR3 (proline rich 3)
- RDX (radixin)
- RUBCN (rubicon autophagy regulator)
- SCAF4 (SR-related CTD associated factor 4)
- SCAF8 (SR-related CTD associated factor 8)
- SCIN (scinderin)
- SEMA5A (semaphorin 5A)
- SETX (senataxin)
- SH3BP1 (SH3 domain binding protein 1)
- SHFL (shiftless antiviral inhibitor of ribosomal frameshifting)
- SHISA5 (shisa family member 5)
- SLN (sarcolipin)
- SMCR8 (SMCR8-C9orf72 complex subunit)
- SPAST (spastin)
- SPEF1 (sperm flagellar and cilia associated 1)
- STMN2 (stathmin 2)
- SVIL (supervillin)
- SWAP70 (switching B cell complex subunit SWAP70)
- TAOK1 (TAO kinase 1)
- TBC1D25 (TBC1 domain family member 25)
- TECPR1 (tectonin beta-propeller repeat containing 1)
- TMEM39A (transmembrane protein 39A)
- TMOD1 (tropomodulin 1)
- TMOD2 (tropomodulin 2)
- TMOD3 (tropomodulin 3)
- TMOD4 (tropomodulin 4)
- TNF (tumor necrosis factor)
- TOM1 (target of myb1 membrane trafficking protein)
- TPX2 (TPX2 microtubule nucleation factor)
- TRIM54 (tripartite motif containing 54)
- TRIOBP (TRIO and F-actin binding protein)
- TRPV4 (transient receptor potential cation channel subfamily V member 4)
- TTBK2 (tau tubulin kinase 2)
- TWF1 (twinfilin actin binding protein 1)
- TWF2 (twinfilin actin binding protein 2)
- UBQLN4 (ubiquilin 4)
- UPF1 (UPF1 RNA helicase and ATPase)
- UVRAG (UV radiation resistance associated)
- VIL1 (villin 1)
- VILL (villin like)
- WASHC2C (WASH complex subunit 2C)
- WDR1 (WD repeat domain 1)
- WNK1 (WNK lysine deficient protein kinase 1)
